Organism: Drosophila melanogaster
Source: FlyBase phenotype annotations (phenotypic class, or the anatomical structure affected)

Genes whose perturbation gives this phenotype (3):
- ct (cut): ct<C145> (somatic clone) PMID:12654247
- shrb (shrub): shrb<4> (somatic clone) PMID:16713958
- unc-104 (uncoordinated-104): unc-104<bris> (third instar larval stage) PMID:23770702

Further genes annotated to more specific terms (2):
path, prel

Phenotype: larval dorsal multidendritic neuron ddaA
Larval class III multidendritic neuron whose cell body is relatively ventroposterior compared to other multidendritic neurons in the dorsal sensory cluster (Grueber et al., 2002; Orgogozo and Grueber, 2005).
Identifier: FBbt:00002025
Parent terms: is a larval dorsal multidendritic neuron; is a larval multidendritic class III neuron
Child terms with annotated genes: abdominal dorsal multidendritic neuron ddaA (2)
